PMC6978517-41467 2019 14262 MOESM4 ESM.xls-Up-regulated genes-Unnamed 8
Homo sapiens, Enrichr library Rummagene signatures

Study: PMC6978517
Set type: gene sets mined from supplementary tables of open-access papers
Resource: https://rummagene.com/

Labelled up (714):
MRPL46, CHTF18, GRINA, GPR3, CPD, RHOBTB3, EML2, CGGBP1, NEUROG2, PANK3, EREG, ARHGAP29, POFUT4, IQSEC1, CPNE7, PTP4A1, PCK2, EPB41L2, SUSD3, NKTR, FHOD1, B4GALT6, SLC9A5, PANK4, HAGH,
RPL36, ADGRL1, CBX7, PSME3IP1, CHRNB1, AOC2, MT2A, DUSP1, DHX38, EIF4E3, THAP2, CENPV, ODF2, TSC2, RCCD1, PYGO1, KRT81, FAM114A1, PTGS2, TSKU, AHCYL1, POLG, XPNPEP3, PDE8A, PIAS3,
MAFF, HACE1, PTAR1, JUN, KLF7, BRD1, PRDM8, SNCG, TTLL3, OCRL, DDIT3, TMEM63A, EP400, RACK1, KLHL24, SHMT2, TMEM200B, HSPBAP1, MIB1, SCML2, RPL32, ZNF354A, ENPP1, PNPLA6, PLEKHF1,
ZDHHC7, CAMKK2, SLC4A3, TMEM8B, RSPH3, DTX3, GADD45B, CEBPG, TRPC1, PLD6, ZC3H12A, LIX1L, GPSM1, CA5B, BBS2, CEBPD, PITPNM3, ATP6V1B1, CRIM1, CIBAR1, KLHL36, ST3GAL3, OSGEPL1, ALCAM, IRF2BP2,
ATG16L2, MLH3, METTL22, GPRIN2, RRAS, HAGHL, RNF215, ZNF318, VHL, ZNF598, AASDH, SPTSSA, POU6F1, PLEKHO1, ACADS, SEC23A, CBFA2T2, MON1B, PTTG1, SPIDR, KIAA0930, POLR3GL, FAM229A, MGAT1, ELK4,
ANKH, LRRC14, ARL8B, RPUSD3, NSMAF, HSF2, PHLDB2, RHOT2, SMAD9, EIF3L, PYCR2, CEP135, IGFBP7, PAN2, KLC4, AGL, GNPAT, AP4B1, FTCD, MOSPD2, MTSS1, DKK3, LRRC8E, CCN2, CAMTA1,
KIF7, RPS29, GPR156, CCDC9, ALG10B, PEX11A, ZBTB8A, SLC25A27, GNPDA1, COA6, FBXO17, KANSL1L, TAF7, KYAT1, DESI2, HMGXB4, MFF, KLF11, ZFP36L1, SSPN, TRPS1, ADAM11, METRN, CYP24A1, ABL2,
ZBTB5, ZNF558, BTAF1, IFT122, NT5DC3, SRC, H6PD, P4HTM, ZBTB11, NAE1, CEPT1, POLR1H, QTRT2, NPR1, SENP5, PRNP, PCID2, FDFT1, TRIM7, CCDC78, ZNF585B, PLXND1, FHL1, ERCC4, N4BP3,
RPS15, AGO4, HCFC1R1, BATF3, ANKRA2, SIKE1, TAL1, ZIC2, SAT2, RIMS3, TMEM44, PRPF38B, TPST2, ASPNAT, IFT27, PTTG3P, PPP2R3C, NTN5, SALL4, PAQR3, PHKA2, FAHD2B, CDK3, SRSF5, THOC6,
IGFBP4, SLC19A2, MRPS18B, SETD5, IRS1, HMGXB3, CLIC4, SAA1, TTBK2, ZP3, PTPN21, GAREM2, SNAI1, CRELD1, C1QTNF3, PDIA5, CCDC28A, EFEMP2, TMEM120B, E4F1, RPL5, ADORA2A, LAMTOR5, DNPH1, CNOT6L,
ZC3H11B, ZNF496, HEXB, PCSK9, ZC3H11A, NOAZFP, ME1, DUSP18, BTBD3, LPGAT1, ZNF76, DOCK6, GDI1, MIGA1, CKB, CFAP263, PFKFB2, FUBP1, FBXL2, RAPH1, AMT, MDM4, INTS8, H1-10, PFDN2,
RNF157, VASN, DNM1, CIAO2B, RPL26, ATXN7L2, FAM81A, TTC7B, FAM50A, CEP43, CSNK1E, RPL37, CACTIN, ASB1, RND3, FGFR1OP2, PRKD1, SLC6A16, HLTF, KRT86, GPR180, ZSWIM4, PTMS, SKIC3, NF2,
TPBG, SMTN, SNTB2, ASIC3, PITPNM2, RDH11, LRRC23, NOP53, BASP1, ULK2, TPTEP2-CSNK1E, PGM3, MLST8, KLHL15, FARP1, DDHD2, TMEM91, SNAPC1, ATF3, MOSMO, TXNDC16, SQLE, AGFG1, ZNF354B, RBPMS2,
ATAT1, TMED8, MSC, FAHD2A, RNF19A, CSRP2, TLCD4, PTOV1, PM20D2, HACL1, CLCC1, SFI1, PTTG2, SMARCA4, ALDOC, DRAM1, CRIP2, FST, IFT57, COCH, NANP, PRX, BIVM, ARL10, PTPDC1,
EXOSC7, ATP2A1, ERO1B, ECHDC2, OSGIN2, ZNF22, DHPS, PHF7, TXNIP, RNFT2, ERRFI1, RPS6, CRTC3, GGA1, RILPL1, ARID3A, NAP1L1, SLC7A11, GEM, IGIP, TBC1D16, HIVEP1, HIPK1, KLHL11, GAS2L3,
PPP1R15A, DPH3, GPATCH2L, ARVCF, RAB11FIP3, UBE2I, DELE1, SNRNP35, WHRN, MSMO1, RBPJ, STXBP3, AXL, BMP2K, DUSP3, IL4R, HYPK, MT1X, DPH3P1, CEP290, CSNK2A2, PLCG1, UNKL, RBSN, LTBP2,
PHETA2, INKA2, AKAP8L, OTUD3, MINAR1, ALPK1, CUTC, GPR176, KYNU, DUS2, ACSS2, NDUFB4, POPDC1, OGFRL1, GMEB1, LARP1B, TUG1, MAPK8, HTR2C, LOXL2, SNX25, PHGDH, ZNF557, IFT140, TRIM41,
ALG10, DYRK3, RPS27, FNIP1, CCSAP, CDIP1, CLIP2, ANKRD9, HNRNPH3, REEP2, PRDM15, OTULIN, NUDCD2, KIFC3, MFGE8, MTRFR, PRDX4, GFOD1, RMP64, POLR3D, PHF13, POMGNT1, PIGL, TBL3, MMRN2,
PNN, MCTP1, TRAF3, NUFIP2, LCORL, AMN1, EPOR, EDEM1, RSBN1, CHCHD6, CD99L2, FBXO30, TSPAN5, ZNF585A, ARFGAP1, NRBP2, RHOQ, ZNF341, UAP1, SACS, SNX9, SMAD5, MUS81, NAV2, SRRM1,
BTG3, RPS8, MTX3, QRICH1, TMEM65, UBE2V2, PHYKPL, TRMU, TMEM192, RUNX3, AP3M2, ALKBH6, TGFB2, SLC30A7, OVGP1, ZBTB46, PLLP, ATP1A1, RBM12B, GABPB2, CHEK2, RAB3D, NIPA1, PIM3, GUCA1B,
DIO2, AP3S2, RALGPS1, MTERF2, XBP1, ARTN, IL13RA1, PCED1A, GEMIN8, TNFRSF13C, P2RX4, IRX2, LRP12, INPP5E, H1-0, HABP4, CNTNAP1, YOD1, ID3, TGIF1, MEX3B, LARP6, NLGN2, SIRAL2, ZMYM1,
AGO2, ACYP1, EFS, SPRY2, SREBF2, TRMT11, PIGZ, XPOT, LONRF1, DOK1, HECA, PLEKHG4, RPL26L1, C1QL1, COL18A1, ARRDC4, LRRC75B, YPEL1, FGD1, ANKRD29, PKD1, PNISR, CLCN7, NRAS, NUPR1,
USP45, SIK1, SMIM20, IL1RAP, STXBP1, TAS2R10, CSF1, PDP1, SMOX, WDR27, SAA2, SS18L1, ZNF354C, ARHGEF25, TRIQK, GTPBP1, SELENON, GPR27, ESYT3, FAM193B, CCDC40, MMP15, GNRH1, ZNF281, MTCL1,
NDUFS5, MACROD1, DNAH1, RESF1, SCRN2, RPL35A, DRAM2, PHLDA1, CRTC1, PDP2, GPBP1L1, F3, MIA3, MSANTD4, PACS2, NKX1-2, KLHL42, NDEL1, UBN1, POGZ, VPS72, MORN4, TMEM231, ZBTB39, PTPN2,
MLLT6, PPP1R15B, RBM12, KRT7, WRAP73, IDH2, AMPD2, ARHGEF28, TM4SF19, HMGCS1, CUL7, IL20RA, RNF44, STAT5B, SOCS2, LIG3, FAM169A, KANK3, CLDND1, ENDOV, ALDH5A1, ANXA6, MILR1, ARID3B, WDR24,
SPRY4, RGS11, CALCOCO1, BTBD19, NPW, MTMR3, EFEMP1, SPSB3, FIP1L1, UXT, HNRNPH1, GPR157, TRAF5, RNF112, SOCS4, B4GALNT4, PPP3CA, WDR62, LRP8, NSUN7, RBL2, ADAT2, SRRM2, POLR3G, TPCN1,
CDKL1, ABHD10, AKAP17A, CDC42EP1, TSPYL2, NR4A1, TUBB3, BDKRB1, ZBTB6, PIPOX, KCTD6, EIF2D, KHNYN, YY1, FLYWCH1, BMERB1, SLC39A10, APOC1, AFDN, PPP1R3F, MYOM1, SUGP2, RWDD2A, IL27RA, AKAP17BP,
EIF3D, IFT43, ZBED4, CENPC, NXPE3, SEL1L3, PLEKHG2, DCLK2, MTMR11, LNP1, TOP1MT, UBALD2, ADIPOR2, CRYAB, BCAT2, ARL5B, DMAC2, TSEN15, FRA10AC1, CPE, ENTPD4, UBALD1, SPIRE1, OBSCN, NT5M,
RRAD, TDRKH, NOL12, CISH, MVD, RPL24, PXYLP1, RPS3A, PDE4DIP, DNHD1, PROSER3, LSM11, DIP2A, HSD17B8
